microRNA set: UGAGGGC
Species: Mus musculus
Database: miEAA, miRBase Seed family mature

microRNAs (1):
- mmu-miR-6923-5p
